Organism: Arabidopsis thaliana
Source: AGRIS AtRegNet

Unconfirmed direct targets, activated, PMID 25265867 (1):
- VND7 (vascular related NAC-domain protein 7)

Transcription factor: AT5G09460
